Organism: Rattus norvegicus
Source: Alliance of Genome Resources disease annotations
Evidence codes: IEA electronic annotation

Associated genes (1):
- Zfp469 (zinc finger protein 469): implicated via orthology, IEA based on ZNF469 (Hsa)

Disease: brittle cornea syndrome 1
An Ehlers-Danlos syndrome that is characterized by blue sclerae, corneal rupture after minor trauma, keratoconus or keratoglobus, hyperelasticity of the skin, and hypermobility of the joints and has material basis in homozygous mutation in the ZNF469 gene on chromosome 16q24.
Identifier: DOID:14775
Synonyms: BCS1; CORNEAL FRAGILITY KERATOGLOBUS, BLUE SCLERAE AND JOINT HYPERMOBILITY; Corneal fragility, keratoglobus, blue sclerae, joint hyperextensibility; dysgenesis mesodermalis corneae et sclerae; EDS6B; Ehlers-Danlos syndrome 6B
Parent terms: is a autosomal recessive disease; is a Brittle Cornea Syndrome
